# Vitamin B12-unresponsive methylmalonic acidemia type mut-

Organism: Homo sapiens
Source: Orphanet rare diseases and associated genes

Vitamin B12-unresponsive methylmalonic acidemia type mut- is an inborn error of metabolism characterized by recurrent ketoacidotic comas or transient vomiting, dehydration, hypotonia and intellectual deficit, which does not respond to administration of vitamin B12.

Associated genes (1):
- MMUT (methylmalonyl-CoA mutase): disease-causing germline mutation(s) (loss of function)

Identifier: ORPHA:79312
Parent terms: is a Vitamin B12-unresponsive methylmalonic acidemia
